Gene list: P4.p(WBbt:0006892)
Species: Caenorhabditis elegans
Database: WormEnrichr library Anatomic Associations WormBase 2018
Set type: genes associated with an anatomical structure

Genes (62):
- acds-10 (Acyl-CoA dehydrogenase family member 11)
- alg-1 (Protein argonaute-1)
- alx-1 (Apoptosis-linked gene 2-interacting protein X 1)
- apr-1 (Adenomatous polyposis coli protein;Adenomatous polyposis coli protein-related protein 1)
- atg-4.1 (Cysteine protease atg-4.1)
- bar-1 (Beta-catenin/armadillo-related protein 1)
- ceh-20 (Homeobox protein ceh-20)
- chw-1 (CHp/Wrch Rho-like protein homolog)
- cki-1 (Cyclin-dependent kinase inhibitor 1)
- cki-2 (Cyclin-dependent kinase inhibitor domain-containing protein)
- dab-1 (PID domain-containing protein)
- daf-12 (Nuclear hormone receptor HR3;Nuclear hormone receptor family member daf-12)
- ddb-1 (DNA damage-binding protein 1)
- dpy-22 (Mediator of RNA polymerase II transcription subunit 12)
- ect-2 (Protein ECT2)
- egl-17 (uncharacterized protein)
- egl-18 (Putative transcription factor egl-18)
- eor-1 (C2H2-type domain-containing protein;Zinc finger protein)
- eor-2 (EOR-2)
- eps-8 (SAM domain-containing protein;SH3 domain-containing protein)
- evl-20 (ADP-ribosylation factor-like protein 2)
- gon-14 (HAT C-terminal dimerization domain-containing protein)
- lag-2 (Protein lag-2)
- let-23 (Receptor tyrosine-protein kinase let-23;receptor protein-tyrosine kinase)
- let-418 (Protein let-418)
- let-502 (Rho-associated protein kinase let-502)
- let-60 (Ras protein let-60)
- let-765 (Protein strawberry notch homolog)
- lin-12 (lin-12/Notch intracellular domain)
- lin-17 (Frizzled-4)
- lin-25 (Protein lin-25)
- lin-31 (Protein lin-31)
- lin-35 (Retinoblastoma-like protein homolog lin-35)
- lin-36 (Protein lin-36)
- lin-39 (Homeobox protein lin-39)
- lin-53 (putative histone-binding protein lin-53)
- lip-1 (Dual specificity protein phosphatase lip-1)
- mir-84 (ncRNA)
- nhr-25 (Nuclear hormone receptor family member nhr-25)
- osm-11 (Notch ligand osm-11)
- plx-1 (Sema domain-containing protein)
- pry-1 (Axin-like protein pry-1)
- puf-8 (PUM-HD domain-containing protein)
- ref-2 (Zinc finger transcription factor ref-2)
- sel-1 (S5 DRBM domain-containing protein)
- sel-2 (Putative neurobeachin homolog)
- sel-8 (Protein lag-3)
- sem-4 (Spalt-like protein sem-4)
- sem-5 (Sex muscle abnormal protein 5)
- set-1 (Histone-lysine N-methyltransferase set-1;SET domain-containing protein)
- set-16 (PHD-type domain-containing protein)
- set-2 (Histone-lysine N-methyltransferase set-2)
- smo-1 (Small ubiquitin-related modifier)
- smp-1 (Sema domain-containing protein;Semaphorin-1A)
- sop-3 (Mediator complex subunit 1;Mediator of RNA polymerase II transcription subunit 1.1)
- sur-2 (Mediator of RNA polymerase II transcription subunit 23)
- sur-5 (Acetoacetyl-CoA synthetase)
- trr-1 (Transcription-associated protein 1)
- unc-62 (Homeobox protein unc-62)
- vav-1 (Protein vav;Protein vav-1)
- vrk-1 (Serine/threonine-protein kinase VRK1)
- wdr-5.1 (WD repeat-containing protein wdr-5.1)
